Organism: Homo sapiens
Source: Harmonizome dataset TISSUES Curated Tissue Protein Expression Evidence Scores
Set type: tissue
Association: protein-tissue associations by integrating evidence from manual literature curation
Measurement: association by literature curation

Genes (19):
- KCNMA1 (potassium calcium-activated channel subfamily M alpha 1)
- KCNS1 (potassium voltage-gated channel modifier subfamily S member 1)
- KCNC3 (potassium voltage-gated channel subfamily C member 3)
- KCNB1 (potassium voltage-gated channel subfamily B member 1)
- EYA2 (EYA transcriptional coactivator and phosphatase 2)
- CLNS1A (chloride nucleotide-sensitive channel 1A)
- NPR3 (natriuretic peptide receptor 3)
- EYA4 (EYA transcriptional coactivator and phosphatase 4)
- CLCN3 (Cl-/H+ antiporter 3)
- VDR (vitamin D receptor)
- STX4 (syntaxin 4)
- HRH1 (histamine receptor H1)
- KCNJ2 (potassium inwardly rectifying channel subfamily J member 2)
- CLCN4 (Cl-/H+ antiporter 4)
- KCNAB2 (potassium voltage-gated channel subfamily A regulatory beta subunit 2)
- CHRM5 (cholinergic receptor muscarinic 5)
- CLCN7 (Cl-/H+ antiporter 7)
- KCNS3 (potassium voltage-gated channel modifier subfamily S member 3)
- CLCN2 (chloride voltage-gated channel 2)

Gene set: lens epithelium
Cuboidal epithelium covering the lens. (BRENDA Tissue and Enzyme Source Ontology, BTO_0001873)
